Organism: Homo sapiens
Source: GeneSigDB
Tissue: Mesothelioma
Study organism: Human
Platform: affy_HG-U95A
Source paper: PMID 14871960, Table31

Genes (23):
- ADCY3 (adenylate cyclase 3)
- ADH1B (alcohol dehydrogenase 1B (class I), beta polypeptide)
- ADIRF (adipogenesis regulatory factor)
- AL928654.7
- BCAM (basal cell adhesion molecule (Lutheran blood group))
- BTG2 (BTG anti-proliferation factor 2)
- CALU (calumenin)
- CLU (clusterin)
- DAAM1 (dishevelled associated activator of morphogenesis 1)
- DHRS3 (dehydrogenase/reductase 3)
- DTX4 (deltex E3 ubiquitin ligase 4)
- HEG1 (heart development protein with EGF like domains 1)
- IGFBP5 (insulin like growth factor binding protein 5)
- ITGA6 (integrin subunit alpha 6)
- LYPD1 (LY6/PLAUR domain containing 1)
- MGLL (monoglyceride lipase)
- NME1 (NME/NM23 nucleoside diphosphate kinase 1)
- PLLP (plasmolipin)
- SELENBP1 (selenium binding protein 1)
- SIVA1 (SIVA1 apoptosis inducing factor)
- SPOCK2 (SPARC (osteonectin), cwcv and kazal like domains proteoglycan 2)
- TMT1A (thiol methyltransferase 1A)
- ZCCHC24 (zinc finger CCHC-type containing 24)

Signature: Mesothelioma_Pass04_30genes
Table 3. The 27 common dChip and SAM genes for malignant pleural mesothelioma prognostication
